Organism: Homo sapiens
Source: Enrichr library Rare Diseases AutoRIF Gene Lists
Set type: genes associated with a disease
Resource: https://amp.pharm.mssm.edu/geneshot/

Genes (20):
ABHD5 ACADVL ACOT11 CHAD CPT2 DMD ETFA ETFB ETFDH FLAD1 HBD MADD NF1 PNPLA2 POMC SLC22A5 SQSTM1 TAFAZZIN TFEB UCP3

Set: Lipid storage myopathy
